Autosomal Recessive Polycystic Kidney Disease
Homo sapiens, Harmonizome dataset DisGeNET Gene-Disease Associations

Link: https://www.disgenet.org/browser/0/1/0/C0085548
Set type: disease
Association: gene-disease associations curated from genetic association studies
Measurement: genetic association by data aggregation from genome-wide association and other genetic association studies

Genes (67):
- DAAM2 (dishevelled associated activator of morphogenesis 2)
- EGFR (epidermal growth factor receptor)
- CFTR (CF transmembrane conductance regulator)
- GSTA1 (glutathione S-transferase alpha 1)
- HNF1B (HNF1 homeobox B)
- SCLT1 (sodium channel and clathrin linker 1)
- ACTB (actin beta)
- AFP (alpha fetoprotein)
- AQP1 (aquaporin 1 (Colton blood group))
- CEP164 (centrosomal protein 164)
- AKT1 (AKT serine/threonine kinase 1)
- TSC2 (TSC complex subunit 2)
- VANGL2 (VANGL planar cell polarity protein 2)
- EPHA3 (EPH receptor A3)
- APOE (apolipoprotein E)
- PKD1 (polycystin 1, transient receptor potential channel interacting)
- TSC1 (TSC complex subunit 1)
- P2RX7 (purinergic receptor P2X 7)
- P2RX5 (purinergic receptor P2X 5)
- UMOD (uromodulin)
- TMEM67 (transmembrane protein 67)
- MCM3 (minichromosome maintenance complex component 3)
- P2RX4 (purinergic receptor P2X 4)
- CDC25A (cell division cycle 25A)
- IFT88 (intraflagellar transport 88)
- P2RY1 (purinergic receptor P2Y1)
- CASR (calcium sensing receptor)
- NEK8 (NIMA related kinase 8)
- P2RX6 (purinergic receptor P2X 6)
- SRC (SRC proto-oncogene, non-receptor tyrosine kinase)
- PKHD1L1 (PKHD1 like 1)
- STATH (statherin)
- SCRIB (scribble planar cell polarity protein)
- ATN1 (atrophin 1)
- DZIP1L (DAZ interacting zinc finger protein 1 like)
- PKD2 (polycystin 2, transient receptor potential cation channel)
- SMAD3 (SMAD family member 3)
- NEDD4 (NEDD4 E3 ubiquitin protein ligase)
- TST (thiosulfate sulfurtransferase)
- PXN (paxillin)
- AVPR2 (arginine vasopressin receptor 2)
- P2RX2 (purinergic receptor P2X 2)
- SLC4A2 (solute carrier family 4 member 2)
- ARID1A (AT-rich interaction domain 1A)
- P2RX1 (purinergic receptor P2X 1)
- PRKD1 (protein kinase D1)
- P2RY2 (purinergic receptor P2Y2)
- ARL3 (ARF like GTPase 3)
- MEP1A (meprin A subunit alpha)
- PRPH2 (peripherin 2)
- PKHD1 (PKHD1 ciliary IPT domain containing fibrocystin/polyductin)
- CYP4A22 (cytochrome P450 family 4 subfamily A member 22)
- ELN (elastin)
- EGF (epidermal growth factor)
- PCNA (proliferating cell nuclear antigen)
- BICC1 (BicC family RNA binding protein 1)
- ACE (angiotensin I converting enzyme)
- NPHP3 (nephrocystin 3)
- P2RX3 (purinergic receptor P2X 3)
- NEK1 (NIMA related kinase 1)
- ATMIN (ATM interactor)
- PIK3CA (phosphatidylinositol-4,5-bisphosphate 3-kinase catalytic subunit alpha)
- PKD2L1 (polycystin 2 like 1, transient receptor potential cation channel)
- PACC1 (proton activated chloride channel 1)
- CYS1 (cystin 1)
- PANX1 (pannexin 1)
- MTOR (mechanistic target of rapamycin kinase)
